# prolonged qt interval

Organism: Homo sapiens
Source: Harmonizome dataset GWASdb SNP-Phenotype Associations
Set type: phenotype
Association: gene-phenotype associations by manual GWAS curation
Measurement: genetic association by data aggregation from genome-wide association and other genetic association studies

increase in the length of time required for ventricular depolarization and repolarization to occur, usually as a result of increased repolarization time, and is measured from the beginning of the QRS complex to the end of the T wave (Mammalian Phenotype Ontology, MP_0003233)

Genes (69):
NOS1AP, CNOT1, CEP85L, KCNQ1, RNF207, ATP1B1, SCN5A, LIG3, FADS1, C18ORF21, TCL6, DPT, ARHGAP10, TMEM44, PTPRG, RPRD1A, SLC4A4, PDE3A, ELMO1, NRG3, CLDN15, TRPM7, NUBPL, TTN, IL5RA,
SLCO3A1, CELF4, OSBPL6, PALLD, CERKL, KCNH2, CCND2, PDZRN3, CNTNAP2, CLDN14, CAMK1D, FOXP1, LDB2, GNAL, ADAMTSL1, ROS1, PRKCE, FGF14, CREBBP, MBP, NME7, NUAK1, UNC13C, FRMD6, NCOA2,
NKX2-5, DAB1, AJAP1, PACSIN1, KCNK1, SOX5, TUSC3, CORIN, C11orf21, USP31, TCEA3, LPP, SLC6A5, SLC22A23, SLC9A9, ASTN1, NFATC2, AKAP6, LYRM4

Link: http://jjwanglab.org/gwasdb/gwasdb2/gwasdb2/go_trait/HP:0001657
